GO term: negative regulation of connective tissue replacement involved in inflammatory response wound healing
Species: Homo sapiens
Database: Gene Ontology annotations
Description: Any process that stops, prevents or reduces the frequency, rate or extent of wound healing connective tissue replacement, which may be replaced with fibrotic material, that occurs as part of an inflammatory response.
Identifier: GO:1904597
Synonyms: down regulation of connective tissue replacement involved in inflammatory response wound healing; down-regulation of connective tissue replacement involved in inflammatory response wound healing; downregulation of connective tissue replacement involved in inflammatory response wound healing
Parent terms: is a negative regulation of connective tissue replacement
Regulates: negatively regulates connective tissue replacement involved in inflammatory response wound healing
Aspect: biological process
Evidence codes: ISS sequence or structural similarity

Genes annotated directly (1):
- PPARG (peroxisome proliferator activated receptor gamma): acts upstream of or within, ISS (occurs in right ventricle myocardium; part of cellular response to hypoxia) PMID:29695452
